Organism: Homo sapiens
Source: Probes & Drugs

Targets (7):
- ALDH1A1 (aldehyde dehydrogenase 1 family member A1): biochemical pActivity 4.55
- GAA (alpha glucosidase): biochemical pActivity 4.3
- HPGD (15-hydroxyprostaglandin dehydrogenase): biochemical pActivity 4.6
- HSD17B10 (hydroxysteroid 17-beta dehydrogenase 10): biochemical pActivity 5.45
- KDM4E (lysine demethylase 4E): biochemical pActivity 4.85
- LMNA (lamin A/C): biochemical pActivity 4.45
- TDP1 (tyrosyl-DNA phosphodiesterase 1): biochemical pActivity 4.55

Compound: PD011768
